sickle cell anemia
Caenorhabditis elegans, Alliance of Genome Resources disease annotations

A sickle cell disease that is characterized by the replacement of both of the beta-globin subunits in hemoglobin with hemoglobin S, resulting in a low number of red blood cells, repeated infections, and periodic episodes of pain.

Identifier: DOID:10923
Synonyms: drepanocytosis; HbS disease; HbSS disease; Hb-SS disease without crisis; hemoglobin S disease; hemoglobin S diseases
Parent terms: is a autosomal recessive disease; is a sickle cell disease
Child terms with annotated genes: acute chest syndrome (4)
Evidence codes: IEA electronic annotation

Associated genes (60):
- abts-4 (Anion exchange protein): implicated via orthology, IEA based on SLC4A1 (Hsa)
- bcl-11 (C2H2-type domain-containing protein): implicated via orthology, IEA based on BCL11A (Hsa)
- cat-4 (GTP cyclohydrolase 1): implicated via orthology, IEA based on GCH1 (Hsa)
- cyp-23A1 (CYtochrome P450 family): implicated via orthology, IEA based on CYP2C19 (Hsa)
- cyp-33A1 (CYtochrome P450 family): implicated via orthology, IEA based on CYP2C19 (Hsa)
- cyp-33B1 (CYtochrome P450 family): implicated via orthology, IEA based on CYP2C19 (Hsa)
- cyp-33C1 (CYtochrome P450 family): implicated via orthology, IEA based on CYP2C19 (Hsa)
- cyp-33C11 (CYtochrome P450 family): implicated via orthology, IEA based on CYP2C19 (Hsa)
- cyp-33C12 (CYtochrome P450 family): implicated via orthology, IEA based on CYP2C19 (Hsa)
- cyp-33C2 (CYtochrome P450 family): implicated via orthology, IEA based on CYP2C19 (Hsa)
- cyp-33C3 (CYtochrome P450 family): implicated via orthology, IEA based on CYP2C19 (Hsa)
- cyp-33C4 (CYtochrome P450 family): implicated via orthology, IEA based on CYP2C19 (Hsa)
- cyp-33C5 (CYtochrome P450 family): implicated via orthology, IEA based on CYP2C19 (Hsa)
- cyp-33C6 (CYtochrome P450 family): implicated via orthology, IEA based on CYP2C19 (Hsa)
- cyp-33C7 (CYtochrome P450 family): implicated via orthology, IEA based on CYP2C19 (Hsa)
- cyp-33C8 (CYtochrome P450 family): implicated via orthology, IEA based on CYP2C19 (Hsa)
- cyp-33C9 (CYtochrome P450 family): implicated via orthology, IEA based on CYP2C19 (Hsa)
- cyp-33D1 (CYtochrome P450 family): implicated via orthology, IEA based on CYP2C19 (Hsa)
- cyp-33D3 (CYtochrome P450 family): implicated via orthology, IEA based on CYP2C19 (Hsa)
- cyp-33E1 (CYtochrome P450 family): implicated via orthology, IEA based on CYP2C19 (Hsa)
- cyp-33E2 (CYtochrome P450 family): implicated via orthology, IEA based on CYP2C19 (Hsa)
- cyp-34A1 (CYtochrome P450 family): implicated via orthology, IEA based on CYP2C19 (Hsa)
- cyp-34A10 (CYtochrome P450 family): implicated via orthology, IEA based on CYP2C19 (Hsa)
- cyp-34A2 (CYtochrome P450 family): implicated via orthology, IEA based on CYP2C19 (Hsa)
- cyp-34A5 (CYtochrome P450 family): implicated via orthology, IEA based on CYP2C19 (Hsa)
- cyp-34A6 (CYtochrome P450 family): implicated via orthology, IEA based on CYP2C19 (Hsa)
- cyp-34A7 (CYtochrome P450 family): implicated via orthology, IEA based on CYP2C19 (Hsa)
- cyp-34A8 (CYtochrome P450 family): implicated via orthology, IEA based on CYP2C19 (Hsa)
- cyp-34A9 (CYtochrome P450 family): implicated via orthology, IEA based on CYP2C19 (Hsa)
- cyp-35A1 (CYtochrome P450 family): implicated via orthology, IEA based on CYP2C19 (Hsa)
- cyp-35A2 (CYtochrome P450 family): implicated via orthology, IEA based on CYP2C19 (Hsa)
- cyp-35A3 (CYtochrome P450 family): implicated via orthology, IEA based on CYP2C19 (Hsa)
- cyp-35A4 (CYtochrome P450 family): implicated via orthology, IEA based on CYP2C19 (Hsa)
- cyp-35A5 (CYtochrome P450 family): implicated via orthology, IEA based on CYP2C19 (Hsa)
- cyp-35B1 (CYtochrome P450 family): implicated via orthology, IEA based on CYP2C19 (Hsa)
- cyp-35B2 (CYtochrome P450 family): implicated via orthology, IEA based on CYP2C19 (Hsa)
- cyp-35B3 (CYtochrome P450 family): implicated via orthology, IEA based on CYP2C19 (Hsa)
- cyp-35C1 (CYtochrome P450 family): implicated via orthology, IEA based on CYP2C19 (Hsa)
- cyp-35D1 (putative cytochrome P450 cyp-35D1): implicated via orthology, IEA based on CYP2C19 (Hsa)
- cyp-36A1 (putative cytochrome P450 CYP36A1): implicated via orthology, IEA based on CYP2C19 (Hsa)
- dach-1 (CYtochrome P450 family): implicated via orthology, IEA based on CYP2C19 (Hsa)
- glb-14 (Globin domain-containing protein): implicated via orthology, IEA based on HBG2 (Hsa); IEA based on HBE1 (Hsa) | marker via orthology, IEA based on HBA2 (Hsa)
- glb-34 (Globin domain-containing protein): marker via orthology, IEA based on HBA2 (Hsa) | implicated via orthology, IEA based on HBE1 (Hsa); IEA based on HBG2 (Hsa)
- gpx-3 (Glutathione peroxidase 3): implicated via orthology, IEA based on GPX1 (Hsa)
- gst-10 (Glutathione S-transferase P 10;glutathione transferase): implicated via orthology, IEA based on GSTM1 (Hsa)
- gst-23 (Glutathione S-transferase): implicated via orthology, IEA based on GSTM1 (Hsa)
- hxk-2 (Phosphotransferase): marker via orthology, IEA based on HK1 (Hsa)
- hxk-3 (Phosphotransferase): marker via orthology, IEA based on HK1 (Hsa)
- mec-6 (Mechanosensory abnormality protein 6): marker via orthology, IEA based on PON1 (Hsa)
- mthf-1 (putative methylenetetrahydrofolate reductase (NADPH)): implicated via orthology, IEA based on MTHFR (Hsa)
- poml-2 (Arylesterase): marker via orthology, IEA based on PON1 (Hsa)
- poml-3 (SMP-30/Gluconolactonase/LRE-like region domain-containing protein): marker via orthology, IEA based on PON1 (Hsa)
- poml-4 (Arylesterase): marker via orthology, IEA based on PON1 (Hsa)
- scav-1 (SCAVenger receptor (CD36 family) related): marker via orthology, IEA based on CD36 (Hsa)
- scav-2 (SCAVenger receptor (CD36 family) related): marker via orthology, IEA based on CD36 (Hsa)
- scav-3 (Sensory neuron membrane protein 2): marker via orthology, IEA based on CD36 (Hsa)
- scav-4 (SCAVenger receptor (CD36 family) related): marker via orthology, IEA based on CD36 (Hsa)
- scav-5 (SCAVenger receptor (CD36 family) related): marker via orthology, IEA based on CD36 (Hsa)
- scav-6 (SCAVenger receptor (CD36 family) related): marker via orthology, IEA based on CD36 (Hsa)
- spc-1 (Spectrin alpha chain): implicated via orthology, IEA based on Spta1 (Mmu)
